Gene set: microtubule plus-end (GO:0035371)
Species: Caenorhabditis elegans
Database: WormEnrichr library GO Cellular Component AutoRIF
Set type: genes linked to the term through PubMed papers that mention both

Genes (13):
apl-1, bicd-1, cdka-1, cls-2, cls-3, dhc-1, dli-1, ins-22, lin-5, unc-116, unc-16, unc-5, unc-53
